Organism: Homo sapiens
Source: miEAA, miRPathDB GO Biological process mature

microRNAs (10):
hsa-miR-150-3p hsa-miR-181a-5p hsa-miR-21-5p hsa-miR-27a-3p hsa-miR-30c-5p hsa-miR-30d-5p hsa-miR-494-3p hsa-miR-6806-5p hsa-miR-6815-3p hsa-miR-92b-3p

microRNA set: lactate metabolic process
